interleukin-4 receptor complex
Macaca mulatta, Gene Ontology annotations

A protein complex that binds interleukin-4 (IL-4) and consists of an alpha chain that binds IL-4 with high affinity and a gamma common chain that also forms part of the interleukin-2 receptor.

Identifier: GO:0016516
Synonyms: IL-4 receptor complex
Parent terms: is a plasma membrane signaling receptor complex
Aspect: cellular component
Evidence codes: IEA electronic annotation

Genes annotated directly: part of, IEA (4):
IL13RA1, IL4R, IL4, IL2RG
